Organism: Mus musculus
Source: MSigDB 2026.2.Mm, Mammalian Phenotype Ontology

Members (79):
Acp3, Adgrg1, Adnp, Adora1, Aff2, Aldh2, Arx, Asic3, Avil, B3gnt3, Bace1, Cacna1a, Caskin1, Ccdc141, Cd200l2, Cd200r1, Cd274, Cgnl1, Cnrip1, Cntnap2, Col1a1, Dolk, Esr2, Frmpd4, Gabbr1,
Gabbr2, Gabra4, Gabrg1, Gabrr1, Gnao1, Gria1, Gria2, Grin2a, Grk5, Grm7, Kcna1, Kcnd2, Lep, Lmo7, Lrp3, Mettl15, Mmp24, Ndn, Nfkb1, Npb, Ntn3, Ntrk1, Oprl1, Oprm1, P2rx2,
Pde8a, Pitx3, Ppard, Ppp2r5d, Prx, Pstpip2, Ptger1, Ptprg, Rab7, Rgs18, Scn10a, Scn11a, Scn9a, Sema6c, Serpina3n, Shank3, Slc12a6, Slc40a1, Slc9a9, Smn1, Snx11, Sstr4, Tacr1, Tecpr2, Thop1,
Tlr2, Trim14, Trpa1, Zfhx2

Gene set: MP_HYPERALGESIA
increased sensitivity to painful stimuli; can be due to inflammatory response or due to damage to soft tissue containing nociceptors or injury to a peripheral nerve; it can be primary (at the site of the injury) or secondary (in the surrounding undamaged area)
Exact source: MP:0005407
